Disease: plasma cell leukemia
Species: Rattus norvegicus
Database: Alliance of Genome Resources disease annotations
Description: A plasma cell neoplasm that is characterized by the presence of a circulating clonal plasma cell count that exceeds 2x10^9/L or is 20% of the leukocyte differential count.
Identifier: DOID:9513
Synonyms: plasma cell leukaemia; plasma cell leukemias; plasmacytic leukaemia; plasmacytic leukemia; plasmacytic leukemias
Parent terms: is a multiple myeloma
Evidence codes: IEA electronic annotation

Associated genes (2):
- Cd40 (CD40 molecule): implicated via orthology, IEA based on CD40 (Hsa)
- Tert (telomerase reverse transcriptase): marker via orthology, IEA based on TERT (Hsa)
